# threonine deaminase activity

Organism: Schizosaccharomyces pombe
Source: Gene Ontology annotations
Aspect: molecular function
Evidence codes: IBA biological aspect of ancestor; IDA direct assay; IEA electronic annotation; ISS sequence or structural similarity

Catalysis of the reaction: L-threonine = 2-oxobutanoate + NH4.

Genes annotated directly (1):
- tda1 (threonine ammonia-lyase): enables, IDA PMID:4698209; IEA; ISS; IBA

Identifier: GO:0004794
Synonyms: L-threonine ammonia-lyase (2-oxobutanoate-forming); L-threonine ammonia-lyase activity; L-threonine deaminase activity; L-threonine dehydratase activity; threonine dehydrase activity
Parent terms: is a ammonia-lyase activity
